# zinc chaperone activity

Organism: Sus scrofa
Source: Gene Ontology annotations
Aspect: molecular function
Evidence codes: IBA biological aspect of ancestor; IEA electronic annotation

Binding to and delivering zinc ions to a target protein.

Genes annotated directly (1):
- ZNG1 (Zn regulated GTPase metalloprotein activator 1): enables, IBA; IEA

Identifier: GO:0140827
Synonyms: zinc carrier activity
Parent terms: is a metallochaperone activity
